# RORB (RAR related orphan receptor B)

Organism: Homo sapiens
Source: ChEA3 tissue library, prostate
Content: genes co-expressed with the factor in samples of this tissue

Co-expressed genes (300):
ZNF224, VPS13B, AHI1, ZNF704, CCSER1, HERC2P9, CPLANE1, ANKRD36B, PHF3, BLTP1, ALMS1, BAZ2B, ANKRD36, CCDC144BP, PARD3B, SORBS2, LONRF2, BCLAF3, ZNF439, SMARCA2, ZFP14, CFLAR, ZNF594, FRK, CFAP69,
RPAP2, ASTN2, ZNF506, MYO9A, NOPCHAP1, ATP9B, TBC1D8, RPL7P16, CHD9, ARHGEF38, TBCK, SPEF2, MPDZ, ABCA5, RNF138P1, KPNA5, C8orf34, PREX2, GOLGB1, ZNF880, CEP112, FAM241A, RP11-274B21.1, MIPOL1, ZNF493,
TMEM45A, VPS13C, FMN1, GARRE1, ZNF37BP, HERC1, CGNL1, FSIP2, ZNF333, SECISBP2, ZNF814, PCCA, CCDC66, GPM6B, NEDD4, ZNF83, ZNF280D, DMD, XAF1, MBD5, SRGAP3, SYT17, ADAMTSL3, HLA-DQA1, GCC2,
ZNF514, INTU, TNRC6C, ATXN1, ZNF233, ZNF141, ZNF226, GSDMB, PLEKHA5, PHKA2, SLC25A27, CARD8, GOLGA4, AP000347.2, CENPC, STON1, ARID1B, NKTR, RALGAPA2, TAF1, TSHZ2, UTY, PNISR, CDKL5, SBF2,
ZNF667, ASB3, GPRASP1, N4BP2L2, FRMD4A, ZBTB20, KDM5D, FAM228B, SULT1B1, KIAA1328, BPTF, DENND4A, PBX1, NPIPB5, MTRFR, CFAP54, NPHP3, SHROOM4, CEP290, HDAC4, OFD1, ANKRD12, TBC1D8B, DNAH5, RP11-124L9.2,
UGGT2, CREBRF, GARNL3, CEP43, FGF13, UACA, ZNF440, PDE11A, ADGRV1, MAP3K5, EFCAB6, SETBP1, CSPG4P12, SLFN12L, ARL17B, WDPCP, AOPEP, TET2, ZNF782, HTN1, ATXN3, ITGA1, CACNB4, WTIP, LDLRAD4,
PPM1B, ZNF767P, HOOK3, LRCH3, GTF2IRD2B, BOD1L1, ICA1L, TCF4, DNAH1, B3GAT1, UBAP1L, ZNF445, REV1, ZNF292, CPNE4, ZNF793, UBN2, SMAD2, EIF2AK2, PATJ, HOMER2, SPATA31G1, ASH1L, TCAF2, NPIPB4,
SETP21, CA5B, FYB2, PHF21A, SFT2D2, RP11-188C12.2, AC073333.1, ENOSF1, CDH10, USP34, PHC3, LPP, CLK4, MACF1, TNRC6B, CCDC122, PLCB1, CD302, EFHC1, ITPR1, DNAH7, SMG1P1, CACNA1D, POU5F2, REL,
DNHD1, CATSPER2, GABBR1, MX2, ZSCAN30, SHPRH, CCDC125, UTRN, VPS13D, GOLGA8N, KMT2A, REV3L, ZNF471, FBXO32, LRRC37A2, MORC4, CLN5, ZNF431, CHD2, RBM47, RORA, KMT2E, AC109486.1, FARP1, KCNE4,
MAGI1, KALRN, INSR, GTF2IRD2, CFAP44, ZNF528, ZNF552, HYDIN, SYNE1, MPV17L, PIEZO2, FBXL20, ZFC3H1, BLOC1S6, INO80D, TRANK1, PPP1R12B, CYSLTR1, TRIM2, AC024560.3, ZNF780B, CC2D2A, TUT7, NBEA, KIAA1217,
PCDHA4, ZNF483, TEX9, STAG3L5P, PLA2G7, APOL4, ATP8A1, ZFX, ZNF562, CHD6, ADCY2, NHSL2, L3MBTL1, KYNU, LIMS1, ORC4, RGPD8, AFDN, RGPD6, RUFY3, PDE4D, OPHN1, SYTL4, EYS, CEP68,
AKNA, AFF1, EMP2, ZNF844, PIKFYVE, ACOT11, CACNA1C, ZNF875, EFCAB13, THADA, TRAPPC12, RUNX1T1, TP53BP1, ABCA6, TIGD1, MACROD2, ZNF587, KCNMB1, ADAM32, LINC02898, ARL10, RGPD5, UVRAG, ARHGAP28, CRYBB2P1
